Organism: Homo sapiens
Source: Harmonizome dataset HMDB Metabolites of Enzymes
Set type: metabolite
Association: protein-metabolite associations by manual literature curation
Measurement: association by literature curation

Genes (25):
CYP2S1, CYP2F1, CYP4B1, CYP2C9, CYP2D6, CYP2C19, CYP2A7, CYP19A1, CYP4X1, CYP4Z1, CYP3A43, CYP3A7, CYP2C18, CYP3A4, CYP1A1, ACADSB, CYP2J2, CYP2A6, CYP2C8, CYP3A5, CYP1A2, CYP2E1, CYP1B1, CYP2B6, CYP2A13

Gene set: Valproic acid
A branched-chain saturated fatty acid that comprises of a propyl substituent on a pentanoic acid stem. (Chemical Entities of Biological Interest Ontology, CHEBI_39867)
Link: http://www.hmdb.ca/metabolites/HMDB01877
